# interleukin-17A-mediated signaling pathway

Organism: Danio rerio
Source: Gene Ontology annotations
Aspect: biological process
Evidence codes: IEA electronic annotation

The series of molecular signals initiated by interleukin-17A binding to its receptor on the surface of a target cell, and ending with the regulation of a downstream cellular process, e.g. transcription.

Genes annotated directly (3):
- traf3ip2l (TRAF3 interacting protein 2-like): involved in, IEA
- traf3ip2b (TRAF3 interacting protein 2b): involved in, IEA
- traf3ip2a (TRAF3 interacting protein 2a): involved in, IEA

Identifier: GO:0038173
Synonyms: IL-17A-mediated signaling pathway; IL17A signaling pathway; interleukin-17A-mediated signalling pathway
Parent terms: is a cytokine-mediated signaling pathway
